Organism: Caenorhabditis elegans
Source: WormEnrichr library GO Molecular Function AutoRIF
Set type: genes linked to the term through PubMed papers that mention both

Genes (19):
atg-13, atg-16.2, bec-1, casy-1, ced-3, ced-9, cul-4, daf-16, daf-2, egl-1, elt-2, F46C5.9, lgg-1, lmp-2, mev-1, prmt-1, rpn-10, rpt-6, skn-1

Gene list: endopeptidase activity (GO:0004175)
